GO term: negative regulation of pyruvate decarboxylation to acetyl-CoA
Species: Gallus gallus
Database: Gene Ontology annotations
Description: Any process that stops, prevents or reduces the frequency, rate or extent of the chemical reactions and pathways resulting in the formation of acetyl-CoA from pyruvate. In most organisms, this pathway links glycolysis to the TCA cycle, by a series of three reactions carried out by a multisubunit complex called the 'pyruvate dehydrogenase complex', even though pyruvate dehydrogenase activity describes only one of those reactions.
Identifier: GO:0160218
Synonyms: negative regulation of acetyl-CoA biosynthetic process from pyruvate
Parent terms: is a regulation of pyruvate decarboxylation to acetyl-CoA; is a negative regulation of acetyl-CoA biosynthesis
Regulates: negatively regulates pyruvate decarboxylation to acetyl-CoA
Aspect: biological process
Evidence codes: IEA electronic annotation

Genes annotated directly (1):
- SIRT4 (sirtuin 4): involved in, IEA
